# MP_ABNORMAL_TECTORIAL_MEMBRANE_STRIATED_SHEET_MATRIX_MORPHOLOGY

Organism: Mus musculus
Source: MSigDB 2026.2.Mm, Mammalian Phenotype Ontology

any structural anomaly of the laminated, striated-sheet matrix within which collagen fibrils of the TM are imbedded; the striated sheet matrix is formed by two types of fine-diameter collagen filaments, a light and a dark staining type that lie in parallel within the plane of each sheet and are extensively linked along their length by staggered cross bridges; it originates medially within the sulcal zone, extends to the marginal band and is particularly evident in apical regions of the cochlea, where it has a less compressed appearance

Members (7):
Tecta, Thrb, Col9a1, Pou1f1, Ceacam16, Hpn, Tectb

Exact source: MP:0014091
